Sodium/phosphate cotransporter 2B (SLC34A2)
Therapeutic Target Database, clinical trial target

Gene: SLC34A2
Synonyms: Solute carrier family 34 member 2; Sodium-phosphate transport protein 2B; Sodium-dependent phosphate transport protein 2B; NaPi3b; NaPi-2b; Na(+)/Pi cotransporter 2B; Na(+)-dependent phosphate cotransporter 2B
Class: Phosphate:sodium symporter
Function: It may be the main phosphate transport protein in the intestinal brush border membrane. May have a role in the synthesis of surfactant in lungs' alveoli. May be involved in actively transporting phosphate into cells via Na(+) cotransport.

Drugs by highest clinical status
Phase 3: Upifitamab rilsodotin
Phase 1/2: XMT-1592
